Transcription factor: SOX9 (SRY-box transcription factor 9)
Species: Homo sapiens
Database: ChEA3 tissue library, innate immunity
Content: genes co-expressed with the factor in samples of this tissue

Co-expressed genes (300):
DACH1, ZIC3, MN1, VANGL2, KIAA1549L, POU3F2, MAGI1, DDAH1, SLC35F1, FNBP1L, ZIC1, WNT3, PAX3, POU3F4, CTNND2, ADGRB3, MAP6, ABI2, LRRC4C, GPM6B, SEMA6A, FZD3, FIBIN, PFN2, CDH2,
STOX2, SOX11, CACHD1, ROBO1, TRIM2, TMEM47, GRIA3, GRIA4, DCLK2, NFIA, ZNF711, MAP2, JAM2, WNT7A, FIGN, PNMA2, TOX3, SCHIP1, MAPK10, ANK2, TMEM178B, DCX, ZNF536, EFNB2, POU3F3,
RBFOX2, RP3-403A15.5, PTPRD, SYT11, PGAP1, TENM3, ADGRL2, TMEFF1, DCLK1, MID1, DPP10, KIF21A, CNN3, CSRNP3, EPB41L4B, MAGI3, SDK1, TMEM132C, PDZRN3, PPP1R9A, MEGF10, SCN3A, AFDN, SLAIN1, FAT3,
ARHGAP21, DZIP1, NOVA2, ST8SIA1, GRIA1, SGCB, RAB6B, ZNF532, CHL1, MYEF2, PAK3, PPFIA2, LRP4, ASXL3, PTPRZ1, ERBB4, LRATD1, RFX3, IRX2, AUTS2, KIF5A, NTRK2, CXADR, MYH10, SERTAD4,
MBOAT2, KIF5C, RFX4, NMNAT2, RCOR2, CASK, CRISPLD1, NOS1AP, NBEA, AKT3, WNK3, ST8SIA2, GLI3, PEG3, GOLGA2P10, TUBB2B, ADGRL3, CACNA2D1, RUNX1T1, SEPTIN3, SCRN1, LRCH2, ZNF608, QKI, CLVS2,
SNAP91, NOL4, ANKRD50, NEO1, MEX3A, DLG5, WASF3, PARD3B, PCDHB2, CRB2, FAM171A1, NOVA1, FLRT3, ARK2C, AKAP6, KIF3A, SORBS1, ADCY1, UNC5D, SOX1, ELMOD1, LRP2, ROBO2, CASD1, ID4,
TJP1, RCN1, FGF11, PLCH1, COL4A5, PCDHB10, RUFY3, TAGLN3, ABAT, ELAVL2, LIFR, MPDZ, AGAP1, TTC3, GPR161, PPP1R3C, NPAS3, TCAF1, PTPN21, ZIC4, NYAP1, CNTN1, RAB3C, KIF1B, ZIC5,
SMARCA1, PTPRF, PCDH10, PCDHA6, KIAA1549, ENAH, PCDHGB6, ZIC2, PAM, RCN2, EBF2, SNCAIP, IL17RD, FAM171B, PLXNA2, NCAM2, NAP1L3, TFAP2B, PCDHGB7, KIAA0408, GPM6A, MORN4, ADCYAP1R1, NREP, DPYSL3,
SYT1, DLG2, EFNB3, NRG3, PTN, RBFOX1, PGAP4, LRRN3, SPTBN1, NRCAM, CADM3, SV2A, SOX4, MMP16, TMEM200C, PCDH7, MAP1B, SCN3B, KAZN, KLHDC8A, VGLL3, GAB1, ARHGEF25, NLGN4X, CRMP1,
PDE9A, NCKAP1, UBE2QL1, CXXC4, IRS1, SYT13, CLIP3, PDE3A, BSN, TMEFF2, PHF21B, YES1, MCC, BNIP3, NR2F2, THSD7A, IGDCC4, ZFHX4, MTURN, NUDT11, USP22, GRID2, KIF3C, CBX1, HMGN1,
SRGAP3, CPLX2, KIF1A, TENM2, NINL, LRRC7, EN1, FEZ1, MAP9, SOBP, FSTL5, PCDH17, CELSR2, EDNRB, IRX1, GNG2, CCDC102B, DPYSL5, LYPD1, DCC, RND2, B3GALNT1, NDRG4, PCDHB5, KCNQ2,
WNK2, PNMA8A, NUDT3, DIRAS3, MPP2, PRICKLE2, NEUROG2, CNTN4, LMX1B, DAB1, CNTN2, NAP1L1, TRIM9, SALL2, STK39, CD24, NDFIP1, LRRTM2, NLGN3, MYT1L, TENM1, FMN2, PRR36, DLG3, ZNF521
